Organism: Homo sapiens
Source: Enrichr library HumanCyc 2016
Set type: genes taking part in a curated pathway
Resource: http://humancyc.org/

Genes (45):
AK5, NME4, ATP5ME, ADK, DMAC2L, ADSS2, RRM1, AK2, NME5, MT-ATP8, RRM2, AK1, ATP5MG, NME2, MT-ATP6, AK4, ATP5F1C, RRM2B, NME7, IMPDH1, ATP5F1A, ATP5PD, ATP5F1D, NME6, ADA,
HPRT1, GUK1, ADSS1, NME3, APRT, ATP5F1B, AK8, NME2P1, ATP5F1EP2, ATP5MF, GMPS, PNP, ATP5PB, IMPDH2, NME1, AK7, ADSL, ATP5MGL, AK3, ATP5F1E

Set: superpathway of purine nucleotide salvage Homo sapiens PWY66-409
